# microtubule severing

Organism: Gallus gallus
Source: Gene Ontology annotations
Aspect: biological process
Evidence codes: IBA biological aspect of ancestor; IEA electronic annotation; ISS sequence or structural similarity

The process in which a microtubule is broken down into smaller segments. Severing enzymes remove dimers from the middle of the filament to create new ends, unlike depolymerizing kinesins that use ATP to uncap microtubules at their ends.

Genes annotated directly (8):
- FIGN (fidgetin, microtubule severing factor): involved in, IBA
- FIGNL1 (fidgetin like 1): involved in, IBA
- FIGNL2 (fidgetin like 2): involved in, IBA; IEA
- KATNA1 (katanin catalytic subunit A1): involved in, IEA; IBA
- KATNAL1 (katanin catalytic subunit A1 like 1): involved in, IEA; IBA
- KATNAL2 (katanin catalytic subunit A1 like 2): involved in, IBA; IEA
- KATNB1 (katanin regulatory subunit B1): involved in, IEA
- SPAST (spastin): involved in, ISS; IBA; IEA

Identifier: GO:0051013
Parent terms: is a microtubule cytoskeleton organization
